Organism: Schizosaccharomyces pombe
Source: Gene Ontology annotations
Aspect: molecular function
Evidence codes: EXP inferred from experiment; IDA direct assay

Genes annotated directly (1):
- rum1 (CDK inhibitor Rum1): enables, IDA (has input cdc2) PMID:8121488; EXP (happens during mitotic G1 phase; has input cdc2; has input cdc13; part of negative regulation of mitotic cell cycle) PMID:8521500; EXP (happens during mitotic interphase; has input cig2; has input cdc2; part of negative regulation of G1/S transition of mitotic cell cycle) PMID:8521500; IDA (happens during mitotic G1 phase; has input cdc13; part of negative regulation of G1/S transition of mitotic cell cycle) PMID:8598285; 5 more

GO term: cyclin-dependent protein serine/threonine kinase inhibitor activity
Binds to and stops, prevents or reduces the activity of a cyclin-dependent protein serine/threonine kinase.
Identifier: GO:0004861
Synonyms: cyclin dependent protein kinase inhibitor activity
Parent terms: is a cyclin-dependent protein serine/threonine kinase regulator activity; is a protein serine/threonine kinase inhibitor activity
